Organism: Homo sapiens
Source: Orphanet rare diseases and associated genes

Associated genes (1):
- NFKB1 (nuclear factor kappa B subunit 1): disease-causing germline mutation(s), PMID:36356849

Disease: NFKB1-related immune dysregulation
Identifier: ORPHA:696874
Parent terms: is a Inherited cancer-predisposing lymphoproliferative syndrome; is a Common variable immunodeficiency phenotype due to germinal monogenic mutation; is a Immune dysregulation disease with immunodeficiency
